Term: Calcifying Epithelial Odontogenic Tumor
Species: Homo sapiens
Database: DISEASES (Jensen lab), knowledge channel; confidence from 1 to 5
Identifier: AmyCo:35

Genes annotated directly (1):
- ODAM (odontogenic, ameloblast associated): confidence 4, AmyCo
